Organism: Caenorhabditis elegans
Source: Gene Ontology annotations
Aspect: biological process
Evidence codes: IBA biological aspect of ancestor

Genes annotated directly (3):
- dkc-1 (Putative H/ACA ribonucleoprotein complex subunit 4): involved in, IBA
- nola-3 (Putative H/ACA ribonucleoprotein complex subunit 3): involved in, IBA
- Y48A6B.3 (Putative H/ACA ribonucleoprotein complex subunit 2-like protein): involved in, IBA

GO term: snRNA pseudouridine synthesis
The intramolecular conversion of uridine to pseudouridine in an snRNA molecule.
Identifier: GO:0031120
Parent terms: is a pseudouridine synthesis; is a snRNA modification
